UBE2S
Homo sapiens, miEAA, NPInter mature

microRNAs (8):
hsa-miR-324-3p, hsa-miR-144-3p, hsa-miR-18a-3p, hsa-miR-212-5p, hsa-miR-149-3p, hsa-miR-18b-5p, hsa-miR-4735-5p, hsa-miR-132-3p
